Organism: Rattus norvegicus
Source: Gene Ontology annotations
Aspect: biological process
Evidence codes: IEA electronic annotation; ISO sequence orthology

Genes annotated directly (7):
- Frem1 (Fras1 related extracellular matrix 1): involved in, IEA; ISO
- Tifab (TIFA inhibitor): involved in, ISO
- Megf8 (multiple EGF-like-domains 8): involved in, ISO
- LOC100360522 (ribosomal protein P1-like): involved in, IEA
- Rplp1 (ribosomal protein lateral stalk subunit P1): involved in, IEA
- Neurog1 (neurogenin 1): involved in, IEA; ISO
- Rab23 (RAB23, member RAS oncogene family): involved in, IEA; ISO

Genes annotated directly: acts upstream of or within, ISO (4):
Foxn3, Mmp14, Mmp16, Tmem107

Further genes annotated to more specific terms (12):
Bmp4, Fgf4, Fgfr2, Gli3, Igf1, Insig1, Insig2, Msx2, Tgfb1, Tgfb2, Tgfb3, Twist1

GO term: craniofacial suture morphogenesis
The process in which any suture between cranial and/or facial bones is generated and organized.
Identifier: GO:0097094
Parent terms: is a anatomical structure morphogenesis; part of bone morphogenesis; part of cranial skeletal system development
Child terms with annotated genes: cranial suture morphogenesis (12)
